# JUND

Organism: Homo sapiens
Source: Harmonizome dataset JASPAR Predicted Transcription Factor Targets
Set type: transcription factor
Association: target gene-transcription factor associations predicted using known transcription factor binding site motifs
Measurement: association by computational motif search

jun D proto-oncogene. The protein encoded by this intronless gene is a member of the JUN family, and a functional component of the AP1 transcription factor complex. This protein has been proposed to protect cells from p53-dependent senescence and apoptosis. Alternative translation initiation site usage results in the production of different isoforms (PMID:12105216). [provided by RefSeq, Nov 2013] (NCBI Entrez Gene Database, 3727)

Genes (1363):
AAGAB, ABCA10, ABCA12, ABCC11, ABCC6, ABCE1, ABCG1, ABI2, ABL1, ABL2, ABLIM1, ACACA, ACBD6, ACIN1, ACMSD, ACP2, ACP6, ACSBG2, ACTA2, ACTBL2, ACTL8, ACTN4, ACYP1, ADAM12, ADAM29,
ADAMTS5, ADAMTS6, ADAP2, ADAR, ADCY10, ADD2, ADD3, ADGRG6, ADGRV1, ADH1A, ADH1B, ADHFE1, ADIPOR2, AFF2, AGBL1, AGL, AGMO, AGO3, AIM2, AIP, AKAP13, AKAP19, AKAP3, AKAP4, AKR1B15,
AKR1C1, AKR1C2, AKR1C3, AKT3, ALG3, AMACR, AMELY, ANAPC5, ANG, ANGEL2, ANK3, ANKMY1, ANKRD28, ANKRD46, ANKS1B, ANKS4B, ANLN, ANO3, ANO4, ANTXR2, AOX1, AP1AR, AP1S2, APC, APOA5,
APOBEC1, APOBEC3B, APOBEC3C, AQP1, AQP2, AREG, ARHGAP15, ARHGAP18, ARHGAP28, ARIH1, ARL14EP, ARPP21, ARSD, ARSG, ASB11, ASCL4, ASIC5, ASNSD1, ATG14, ATMIN, ATOH7, ATP23, ATP6V1G3, ATR, AZI2,
B3GALT2, B3GNT5, B4GALNT1, BANK1, BARHL2, BBS5, BCAT1, BCHE, BCO2, BDH1, BDNF, BEND4, BEX5, BKGD, BLK, BLOC1S5, BLTP1, BLTP3B, BMP4, BMP5, BPGM, BPI, BRPF1, BRPF3, BTBD8,
BTN3A2, BUB3, C10orf90, C11orf58, C12orf42, C17orf100, C1orf105, C1orf226, C1QBP, C1S, C2orf66, C2orf80, C4BPA, C4BPB, C4orf17, C5orf24, C9orf85, CA1, CA2, CA3, CACNA2D4, CADPS2, CAGE1, CALCRL, CAPN2,
CAPNS2, CARD8, CARF, CASP14, CASP8, CBLN2, CCDC102B, CCDC152, CCDC158, CCDC172, CCDC178, CCDC39, CCDC63, CCDC70, CCDC77, CCL3, CCL7, CCNB1IP1, CCNDBP1, CCNY, CCR10, CCR3, CCR4, CCR7, CD180,
CD1C, CD1D, CD300E, CD34, CD47, CD48, CD96, CDC20B, CDC42BPA, CDC42EP4, CDH12, CDH20, CDH8, CDKN2B, CDKN2C, CDON, CENPBD1P, CENPC, CEP128, CEP85L, CEPT1, CER1, CES5A, CFAP47, CFDP1,
CFH, CFHR4, CHD4, CHIC1, CHML, CHMP2B, CHRNA6, CHRNB1, CHRNB4, CHST9, CIMIP1, CIP2A, CKAP2, CLCA2, CLCN1, CLCN5, CLCN7, CLDN1, CLDN10, CLDN14, CLDN16, CLDN18, CLDN2, CLEC14A, CLEC4E,
CLLU1-AS1, CLTA, CLU, CLUL1, CLVS1, CNBP, CNGA1, CNGB3, CNRIP1, CNTNAP5, COG2, COIL, COL19A1, COL25A1, COL6A5, COL9A2, COLEC10, COLQ, COMMD3, COMMD3-BMI1, COMMD4, COMMD8, COPS4, CP, CPB1,
CPD, CPN1, CPO, CPPED1, CRADD, CRBN, CREB5, CRH, CRISP1, CRISP2, CRLS1, CRYGC, CRYM, CRYZ, CSDE1, CSF1, CSF3R, CSN1S1, CSRNP3, CST7, CSTF2T, CT45A2, CT45A3, CT45A5, CT47A1,
CT47A6, CTBS, CTIF, CTNNAL1, CTSA, CTU1, CWF19L2, CXCL10, CXCR1, CYLC1, CYLD, CYP3A5, CYP51A1, CYP8B1, CYYR1, D2HGDH, DACH2, DAOA, DAPL1, DCAF13, DCAF8L1, DCAF8L2, DCK, DCLK1, DCPS,
DCTN6, DCXR, DDI2, DDX31, DDX46, DDX52, DDX53, DDX60L, DEFB107A, DEFB107B, DEFB110, DEFB126, DENND2D, DENND4C, DENR, DEPDC1, DHFR2, DHODH, DHX29, DHX36, DIMT1, DIO1, DIPK2B, DIRC1, DKK4,
DLC1, DLGAP1, DLX1, DMD, DMXL2, DNAH12, DNAH5, DNAH9, DNAI7, DOP1A, DPPA3, DPPA4, DPYD, DR1, DSC3, DSCC1, DSCR4, DSG1, DSG3, DST, DUSP16, DUSP23, DUSP28, DYNAP, DYNC1H1,
DYNLT1, DYRK4, DZIP1, EDAR, EED, EFCAB3, EGFLAM, EID2, EIF3G, EIF3M, EIF4E, EIF5AL1, ELAVL2, ELAVL4, ELF2, ELP2, ENTREP1, EPB41L2, EPB41L4B, EPCIP, ERCC4, ERGIC2, ESCO1, ESD, ETS1,
ETV1, EXOSC9, EYA1, EYA4, EYS, F11R, F2RL2, FAM111B, FAM153B, FAM161B, FAM177B, FAM199X, FAM204A, FAM20B, FAM216B, FAM219A, FAM24A, FAM3C, FAM50B, FANCF, FANCI, FAP, FAR2, FASLG, FASTKD2,
FAT3, FBF1, FBLIM1, FBXL4, FBXO28, FBXO5, FBXO9, FBXW2, FCER1A, FER1L6, FGF1, FGF13, FGF21, FGF5, FGFR1OP2, FGFR2, FH, FHIP2A, FHL1, FHL5, FJX1, FLACC1, FLRT3, FLT3, FOLH1,
FOXC2, FOXP2, FOXR1, FRY, G6PC1, G6PC2, GABRA1, GABRA6, GABRG1, GABRG2, GABRR2, GALK2, GALNT13, GATC, GBP4, GBP6, GCK, GCSAML, GDF3, GEM, GFPT1, GIMAP6, GIT2, GJA1, GJB7,
GLB1, GLIPR1L2, GLIS3, GLRA2, GLRA3, GLRX, GLYATL1, GMCL1, GNB5, GNG11, GNL3L, GNPNAT1, GNPTAB, GNRHR, GOLGA6L1, GOLGA6L10, GOLGA6L6, GOLGA7, GOLGA8A, GOLGA8B, GOLT1B, GON4L, GOPC, GPC6, GPM6A,
GPR149, GPR156, GPR171, GPR174, GPR183, GPR34, GPR55, GPR87, GPRASP3, GPX3, GPX5, GREB1, GRIA2, GRIA4, GRIP1, GRXCR1, GSG1, GSKIP, GTPBP8, GUCY1A1, GUCY2D, GYG2, GYPC, GZMH, H2BC26,
H4C16, HABP4, HACD1, HADHB, HAL, HBQ1, HCCS, HCP5, HDAC9, HEATR5A, HEMK2, HEPACAM2, HEPH, HHIP, HIBCH, HLA-DPB1, HLA-DQB1, HMSD, HNRNPA1, HNRNPU, HORMAD2, HOXA3, HRG, HRH1, HRNR,
HS3ST5, HSD17B2, HSD3B2, HSDL2, HSFY1, HSFY2, HSPA14, HSPA8, HTR2C, HTR4, HTR7, HYLS1, IBSP, ID2, ID3, IDO1, IDO2, IFI16, IFNA13, IFNA16, IFNA2, IFNK, IFRD1, IFT70B, IFT81,
IFT88, IL12RB2, IL18R1, IL2, IL21, IL22RA2, IL31RA, IL33, IL33R, IMP3, IMPACT, INKA2, INSL6, INSM1, INSM2, INSYN2B, IQCF3, IQCN, IRAG1, IRF4, ITGA7, ITGB6, ITLN1, IVL, JAML,
JKAMP, JRKL, KCNA3, KCNAB1, KCNIP4, KCNJ2, KCNK1, KCNK4, KCNT2, KCNU1, KCTD10, KDM1B, KDM2B, KDM3A, KDM5B, KDM8, KHDC1L, KHDRBS2, KIAA1217, KIF18A, KIF20B, KIF3C, KIF7, KIR2DL5A, KIR2DS1,
KIR2DS3, KIR2DS4, KIR2DS5, KLHL1, KLHL10, KLHL13, KLHL14, KLHL34, KLHL41, KLK7, KLRC4, KLRC4-KLRK1, KMO, KPNA4, KRABD5, KRR1, KRT12, KRT20, KRT24, KRT26, KRT5, KRT6A, KRT6B, KRT75, KRTAP1-1,
KRTAP1-5, KRTAP11-1, KRTAP20-3, KRTAP21-3, KRTAP22-2, KRTAP27-1, KRTAP3-2, KRTAP4-11, KRTAP4-12, KRTAP4-8, KRTAP6-3, KRTAP7-1, KRTAP9-2, KRTAP9-9, KYNU, L3MBTL1, LAMA3, LAX1, LCE2A, LDLRAD2, LECT2, LELP1, LETM2, LGALS3, LGSN,
LIG4, LILRB4, LIMA1, LIMCH1, LIN28B, LIN7A, LINC02901, LINC02902, LINC02909, LIPA, LIPM, LMO7, LMOD2, LNX1, LOX, LPXN, LRMDA, LRRC10, LRRC28, LRRC3, LRRC43, LRRC70, LRRC8B, LRRFIP2, LRRN3,
LRRTM1, LRRTM3, LTV1, LUM, LVRN, LYG2, LYN, LYRM9, LYZL4, LYZL6, MAGEB2, MAGEC2, MAGEE2, MAGEF1, MAOB, MAP10, MAP1LC3A, MAP3K1, MAP3K19, MAP7, MAST1, MATR3, MBNL1, MCEE, MCF2,
MCM3, MCTP1, MCTP2, MCU, MECR, MED17, MEF2A, MEGF10, METTL2A, METTL2B, MGAT4A, MGAT4C, MGP, MGST1, MIA3, MICALL1, MID1, MIER2, MIOS, MIPEP, MITF, MKRN3, MLH3, MLLT10, MMADHC,
MMP10, MMP13, MMP20, MMP7, MMS22L, MMUT, MNMIP1, MNS1, MORF4L2, MPC2, MPEG1, MRAP2, MRGPRX1, MROH8, MRPL57, MRPL9, MRPS22, MS4A1, MS4A4A, MSANTD3, MSL3, MSMB, MSS51, MT1F, MTERF3,
MTHFD2L, MTHFS, MTMR1, MTMR11, MTMR2, MTRF1, MTRNR2L3, MUC16, MYB, MYCT1, MYEF2, MYH10, MYL1, MYO16, MYPN, NAA15, NAA25, NABP1, NAPG, NAV3, NCEH1, NCKAP5, NCOA5, NCOR1, NDFIP2,
NDUFC1, NEB, NEBL, NEK7, NELL2, NFAT5, NFE2L2, NFKBIZ, NGLY1, NHLRC2, NLRP3, NLRP4, NLRP8, NMBR, NMNAT1, NMUR2, NNT, NOCT, NOLC1, NOTCH2, NOTCH2NLA, NOX3, NPFFR2, NPIPB3, NPTX2,
NPVF, NPY, NR3C1, NRAS, NRBF2, NRCAM, NREP, NRG1, NRG4, NRXN1, NRXN3, NSD3, NSFL1C, NT5C3B, NUCKS1, NUDT15, NUMB, NUP54, NXF5, NXT2, OAZ3, OCLN, ODAD4, ODAM, ODAPH,
ODF2L, OOSP2, OPCML, OPN1MW2, OPTN, OR10A4, OR10J1, OR10Q1, OR11H2, OR12D2, OR12D3, OR2L2, OR2S2, OR3A2, OR4C13, OR51E2, OR51I2, OR5B12, ORC3, OTUB2, OXCT1, OXLD1, OXNAD1, OXR1, P3H2,
PABIR3, PABPC4L, PACRG, PAFAH1B1, PAK3, PAK5, PAMR1, PANK3, PANX1, PARG, PARM1, PARVA, PATL2, PAXBP1, PBDC1, PCDH11X, PCDH15, PCDHA11, PCDHA2, PCDHA9, PCDHGA2, PCDHGA8, PCGF1, PCNX2, PCSK1,
PDCD7, PDE1A, PDE4B, PDE4D, PDE4DIP, PDIK1L, PDZD11, PDZRN4, PELI1, PELI2, PELO, PEX1, PF4V1, PFKFB1, PGBD3, PGR, PHACTR2, PHEX, PHF13, PHF20L1, PHLPP1, PHTF2, PI4K2B, PIGA, PIGG,
PIK3CG, PIP4K2A, PISD, PJA2, PKHD1, PKP2, PLA2G12B, PLAA, PLAAT1, PLCE1, PLEKHA2, PLEKHB1, PLEKHB2, PLEKHS1, PLPP6, PLPPR1, PLS1, PLVAP, PMCH, PMS1, POLG2, POLR1B, POLR2J, POLR2J2, POLR2J3,
PON3, POSTN, POU1F1, POU2AF2, PPARGC1A, PPEF1, PPEF2, PPHLN1, PPM1K, PPP1R12B, PPP1R36, PPP1R3D, PPP1R9A, PPP2R1B, PPP2R3A, PPP2R5A, PRAMEF8, PRC1, PRDM1, PRDM10, PRDX1, PRELID3B, PRL, PRLR, PRM2,
PRR15, PRR16, PRR20A, PRR20B, PRR20C, PRR20D, PRR20E, PRR23B, PRR4, PRRG2, PSMA3, PSMF1, PSMG4, PTCHD3, PTGDR, PTGER3, PTGER4, PTPN3, PTPN6, PTPRK, PTPRR, PTTG1, PYHIN1, QTMAN, RAB10,
RAB11FIP3, RAB4A, RACGAP1, RAD18, RAD51AP1, RAI14, RAI2, RALGPS2, RASSF4, RASSF8, RBM25, RBM4, RBM41, RCAN1, RCN1, RDH14, RDM1, REG3G, RERE, RERGL, RFC3, RFK, RGPD5, RGPD6, RGS2,
RGS21, RGS5, RGS7, RHOQ, RHOU, RIC8B, RIMS1, RIOK1, RIPK4, RIPOR3, RIT2, RNASE4, RNASE7, RNF13, RNF133, RNF148, RNF220, RORA, RORB, ROS1, RP1L1, RPAP3, RPL24, RPS13, RPS15A,
RPS27A, RRBP1, RRM2, RSAD2, RSRC1, RTN1, RUFY3, RUNX1T1, S100A10, SAAL1, SALL1, SALL4, SAMD9L, SAMSN1, SCAND3, SCAPER, SCN3A, SCOC, SDF2, SDSL, SEC23A, SEC63, SEL1L, SEMA3C, SEMA3D,
SENP8, SERPINB9, SETDB2, SFT2D2, SGCG, SH2D1A, SH3BGR, SH3D19, SH3KBP1, SHC3, SHC4, SHOC1, SIRPG, SIRT4, SKAP2, SLAIN1, SLAMF9, SLC10A6, SLC12A1, SLC14A1, SLC16A4, SLC18A1, SLC1A5, SLC22A1, SLC22A17,
SLC22A9, SLC24A4, SLC25A32, SLC25A36, SLC25A44, SLC26A11, SLC26A7, SLC29A2, SLC30A4, SLC38A1, SLC38A4, SLC38A7, SLC43A3, SLC44A5, SLC4A10, SLC4A4, SLC5A8, SLC6A13, SLC7A11, SLC7A8, SLC9A9, SLC9B1, SLC9B2, SLITRK1, SLITRK6,
SLU7, SMUG1, SMYD3, SNN, SNUPN, SNX14, SOCS2, SOCS4, SOFU1, SORBS2, SOSTDC1, SOX5, SPAG11A, SPAG11B, SPANXA1, SPANXA2, SPANXB1, SPANXC, SPANXD, SPATA13, SPATA31D4, SPATA31G1, SPATA4, SPINT4, SPMIP9,
SPP2, SPRR1B, SPRR3, SPRR4, SPTA1, SPTBN1, SPX, SQLE, SRD5A3, SRSF8, SS18, SSH1, SSU72, SSUH2, ST20, STAP1, STARD13, STK40, STMN2, STON1-GTF2A1L, STS, STYX, SULF1, SUMF2, SVIL,
SVOP, SYCP2L, SYNRG, SYT1, SYT11, SYT12, SYT16, SYVN1, TARP, TAS2R1, TAS2R13, TAS2R16, TAS2R3, TBC1D12, TBC1D21, TBC1D23, TCEAL2, TCEAL8, TCEAL9, TCEANC, TCF24, TCF7L2, TDO2, TENT4A, TESK2,
TEX12, TFAP2B, TGFBI, TGFBR1, TGFBR2, TGM1, THAP2, THBS1, TIAM2, TIMM8A, TIMP1, TINAG, TJP2, TKTL2, TLK1, TLR1, TM4SF1, TM4SF4, TM9SF4, TMC5, TMCO4, TMED7, TMED7-TICAM2, TMEM154, TMEM212,
TMEM216, TMEM221, TMEM237, TMEM258, TMEM26, TMEM260, TMEM267, TMEM45A, TMEM59, TMEM70, TMEM72, TMEM94, TMPPE, TMPRSS11D, TMPRSS15, TMPRSS5, TMTC4, TNFAIP6, TNFRSF21, TNFSF13B, TNFSF4, TNIP3, TNKS2, TNPO1, TOPAZ1,
TOR1AIP2, TP53TG3B, TRAF3IP2, TRAFD1, TRAM1, TRIM21, TRIM22, TRIM24, TRIM32, TRIM34, TRIM40, TRIM48, TRIM51, TRIM72, TRIM9, TRMO, TRPM3, TRPS1, TSBP1, TSHR, TSPAN18, TSPAN2, TTBK2, TTC23, TTC29,
TTC5, TTR, TUSC1, TUSC3, TXLNGY, TXNDC15, TXNDC8, TYW3, U2SURP, UBA1, UBASH3A, UBE2A, UBE2NL, UBE2R2, UBE4A, UBL7, UBQLN2, UFL1, UFM1, UFSP2, UGT2A1, UGT2A3, UGT2B10, UGT2B11, UGT2B7,
UQCRB, URB1, UROS, USP38, USP44, USP53, USP9X, UST, UTS2B, UVRAG, VAMP1, VAMP4, VBP1, VCAM1, VCX, VCX2, VIT, VN1R2, VPS13A, VTA1, VWA3A, VWA5A, VWA8, VWC2L, WASF1,
WDR13, WDR31, WDR5B, WDR7, WFDC10A, WFDC9, WIPF2, WIZ, WWP2, XAGE3, YAE1, YTHDC1, YWHAH, ZBTB20, ZC2HC1B, ZC3H15, ZC3H8, ZC3HAV1, ZDBF2, ZDHHC15, ZFAND5, ZFP91, ZKSCAN3, ZMYND11, ZNF100,
ZNF20, ZNF226, ZNF234, ZNF263, ZNF3, ZNF300, ZNF385B, ZNF419, ZNF439, ZNF485, ZNF518A, ZNF536, ZNF554, ZNF557, ZNF568, ZNF571, ZNF573, ZNF579, ZNF599, ZNF620, ZNF624, ZNF626, ZNF652, ZNF670, ZNF676,
ZNF684, ZNF689, ZNF704, ZNF706, ZNF707, ZNF721, ZNF780B, ZNF850, ZNG1A, ZNG1C, ZNG1F, ZP1, ZSWIM2

Link: http://www.ncbi.nlm.nih.gov/gene/3727
